microRNA set: Chronic myeloid leukemia
Species: Mus musculus
Database: miEAA, KEGG mature

microRNAs (198):
mmu-miR-2183, mmu-miR-128-3p, mmu-miR-466c-3p, mmu-miR-181d-5p, mmu-miR-30a-5p, mmu-miR-295-3p, mmu-miR-466n-3p, mmu-miR-142a-3p, mmu-miR-467f, mmu-miR-320-3p, mmu-miR-150-5p, mmu-miR-126a-5p, mmu-miR-124-3p, mmu-miR-3971, mmu-miR-709, mmu-miR-30e-5p, mmu-miR-296-3p, mmu-miR-669m-5p, mmu-miR-182-5p, mmu-miR-196a-5p, mmu-miR-362-3p, mmu-miR-34b-5p, mmu-miR-291a-3p, mmu-miR-23b-5p, mmu-miR-511-3p,
mmu-miR-223-3p, mmu-miR-486b-5p, mmu-miR-5116, mmu-miR-669f-3p, mmu-miR-425-5p, mmu-miR-149-5p, mmu-miR-344f-3p, mmu-miR-615-5p, mmu-miR-541-5p, mmu-miR-342-3p, mmu-miR-329-3p, mmu-miR-208a-5p, mmu-miR-539-3p, mmu-miR-222-3p, mmu-miR-495-3p, mmu-miR-466f-3p, mmu-miR-466i-3p, mmu-miR-466i-5p, mmu-miR-351-5p, mmu-miR-214-3p, mmu-miR-384-3p, mmu-miR-224-5p, mmu-miR-463-3p, mmu-miR-669o-3p, mmu-miR-3475-3p,
mmu-miR-18a-5p, mmu-miR-146b-5p, mmu-miR-324-3p, mmu-miR-3085-3p, mmu-miR-1958, mmu-miR-1983, mmu-miR-466p-3p, mmu-miR-196b-5p, mmu-miR-3089-5p, mmu-miR-15a-5p, mmu-miR-208b-3p, mmu-miR-466d-5p, mmu-miR-10b-5p, mmu-miR-208a-3p, mmu-miR-1b-5p, mmu-miR-9-5p, mmu-miR-361-5p, mmu-miR-130b-3p, mmu-miR-23b-3p, mmu-miR-5133, mmu-miR-221-3p, mmu-miR-3473c, mmu-miR-3965, mmu-miR-335-5p, mmu-miR-135a-2-3p,
mmu-miR-1192, mmu-miR-590-5p, mmu-miR-34a-5p, mmu-miR-491-5p, mmu-miR-3100-5p, mmu-miR-412-3p, mmu-miR-703, mmu-miR-140-5p, mmu-miR-125b-5p, mmu-miR-126a-3p, mmu-miR-450b-5p, mmu-miR-878-5p, mmu-miR-499-5p, mmu-miR-19b-3p, mmu-miR-3964, mmu-miR-466m-5p, mmu-miR-3082-5p, mmu-miR-466a-5p, mmu-miR-27b-3p, mmu-miR-340-5p, mmu-miR-3057-3p, mmu-miR-466j, mmu-miR-5113, mmu-miR-466o-3p, mmu-miR-466l-3p,
mmu-miR-29b-3p, mmu-miR-155-5p, mmu-miR-1198-5p, mmu-miR-21a-5p, mmu-miR-1896, mmu-miR-2136, mmu-miR-143-3p, mmu-miR-199a-3p, mmu-miR-546, mmu-miR-136-5p, mmu-miR-362-5p, mmu-miR-467a-5p, mmu-miR-1953, mmu-miR-466p-5p, mmu-miR-547-3p, mmu-miR-297b-3p, mmu-miR-466m-3p, mmu-let-7c-5p, mmu-miR-188-3p, mmu-miR-107-3p, mmu-miR-302d-3p, mmu-miR-450b-3p, mmu-miR-141-3p, mmu-miR-669m-3p, mmu-miR-7b-5p,
mmu-miR-669b-5p, mmu-miR-17-5p, mmu-miR-717, mmu-miR-199a-5p, mmu-miR-294-3p, mmu-miR-3095-5p, mmu-miR-378a-3p, mmu-let-7b-5p, mmu-miR-297a-5p, mmu-miR-291b-3p, mmu-miR-181a-5p, mmu-miR-1897-5p, mmu-miR-10a-5p, mmu-miR-449a-5p, mmu-miR-24-3p, mmu-miR-467g, mmu-miR-101a-3p, mmu-miR-30c-5p, mmu-miR-1927, mmu-miR-181b-5p, mmu-miR-3106-5p, mmu-miR-466a-3p, mmu-miR-342-5p, mmu-miR-31-5p, mmu-miR-503-5p,
mmu-miR-466b-3p, mmu-miR-5101, mmu-miR-3090-3p, mmu-miR-466q, mmu-miR-103-3p, mmu-miR-381-3p, mmu-miR-452-5p, mmu-miR-377-3p, mmu-miR-122-5p, mmu-miR-3068-5p, mmu-miR-3064-5p, mmu-miR-451a, mmu-miR-23a-3p, mmu-miR-27a-3p, mmu-miR-758-3p, mmu-miR-692, mmu-miR-22-3p, mmu-miR-29c-3p, mmu-miR-669a-3p, mmu-miR-466e-3p, mmu-miR-335-3p, mmu-miR-345-3p, mmu-miR-26a-5p, mmu-miR-466h-5p, mmu-miR-29b-1-5p,
mmu-miR-466k, mmu-miR-195a-5p, mmu-miR-1187, mmu-miR-200a-3p, mmu-miR-873a-5p, mmu-miR-302a-3p, mmu-miR-138-5p, mmu-miR-466e-5p, mmu-miR-29b-2-5p, mmu-miR-5114, mmu-miR-466l-5p, mmu-miR-466d-3p, mmu-miR-298-5p, mmu-miR-145a-5p, mmu-miR-134-5p, mmu-miR-1898, mmu-miR-301b-3p, mmu-miR-466n-5p, mmu-miR-486a-5p, mmu-miR-3077-3p, mmu-miR-129-5p, mmu-miR-16-5p, mmu-miR-669a-3-3p
